X-linked monogenic disease
Caenorhabditis elegans, Alliance of Genome Resources disease annotations

A monogenic disease that has material basis in mutations in genes on the X chromosome.

Identifier: DOID:0050735
Synonyms: Genetic Diseases, X Chromosome Linked; X-linked disease; X-linked genetic disease; X-linked inheritance
Parent terms: is a monogenic disease
Child terms with annotated genes: X-linked nonsyndromic deafness (5); Ogden syndrome (1); X-linked hereditary ataxia (3); congenital nonspherocytic hemolytic anemia 1 (1); X-linked cleft palate with or without ankyloglossia (4); developmental and epileptic encephalopathy 90 (1); X-linked spermatogenic failure 4 (1); X-linked spermatogenic failure 6 (2); X-linked dominant disease (47); X-linked recessive disease (145); VEXAS syndrome (1); retinitis pigmentosa 3 (2); retinitis pigmentosa 2 (2); dilated cardiomyopathy 3B (1); X-linked cone-rod dystrophy 1 (1); X-linked cardiac valvular dysplasia (1); X-linked panhypopituitarism (1); TARP syndrome (1); Melnick-Needles syndrome (1); syndromic microphthalmia 13 (1); Abruzzo-Erickson syndrome (3); X-linked reticulate pigmentary disorder (1); X-linked retinitis pigmentosa and sinorespiratory infections (1); alpha-thalassemia myelodysplasia syndrome (1); terminal osseous dysplasia (1); X-linked lissencephaly 1 (1); favism (1); Fabry disease (8); androgen insensitivity syndrome (2); combined T cell and B cell immunodeficiency (14); Isolated Noncompaction of the Ventricular Myocardium (10); X-Linked Macular Dystrophy (1); X-Linked Intellectual Developmental Disorders (121); Congenital Heart Defects, X-Linked (1); Epilepsy, X-linked, with or without impaired intellectual development and dysmorphic features (1); Choroideremia (1)
Evidence codes: IEA electronic annotation

Associated genes (1):
- lad-2 (Ig-like domain-containing protein;Neuroglian): implicated via orthology, IEA based on L1CAM (Hsa)

Further genes annotated to more specific terms (279):
aap-1, abtm-1, acl-3, acn-1, acox-1.1, acox-1.2, acox-1.3, acox-1.4, acox-1.5, acox-1.6, acs-14, acs-17, acs-4, age-1, algn-13, alr-1, amx-2, apl-1, aprt-1, aps-1, ard-1, arl-3, atg-18, avr-14, avr-15,
bris-1, C04E6.5, C11D2.7, C29E4.14, C45B2.6, C47E8.4, cchl-1, cdap-2, ced-5, ceh-6, cfz-2, chd-3, chn-1, clh-5, clp-1, cnk-1, cpf-2, cri-2, crml-1, ctn-1, ctnb-1, cua-1, cul-4, cup-5, cyk-1,
daf-12, daf-31, dgn-1, dgn-2, dhhc-2, dlat-1, dlat-2, dlg-1, dpy-22, duo-1, dyb-1, dyc-1, dys-1, eel-1, efn-2, efn-3, efn-4, egl-19, eif-2gamma, elp-1, elt-1, emb-9, epg-6, erm-1, exc-5,
F15E6.6, F46H5.4, F55A11.1, F57C9.6, F59A2.5, famk-1, fkb-2, fkb-6, fkh-2, fln-1, frm-3, frm-8, gad-3, gana-1, gcna-1, gdi-1, glc-1, glc-2, glc-3, glc-4, glo-4, glr-1, glr-2, glr-3, gpn-1,
gspd-1, gtl-2, hcf-1, hda-6, him-1, hlh-1, hmg-1.2, hprt-1, hrpf-2, hsd-1, hst-6, ile-1, ina-1, ipla-2, ipla-3, ivns-1, jmjd-1.1, jmjd-1.2, K03B8.6, kal-1, kin-19, kin-20, klp-19, laf-1, let-2,
let-418, let-504, let-756, lgc-39, lgc-41, lgc-42, lgc-51, lgc-52, lgc-55, lgc-57, lgc-58, lias-1, lig-4, lin-17, lin-2, lin-23, lin-53, lmp-1, lmp-2, lsy-12, madd-2, mca-1, mca-2, mca-3, mks-5,
mlt-11, mom-1, mthf-1, myo-1, myo-2, myo-3, myo-5, ndua-1, ndub-11, nep-2, nhr-48, nhx-5, nmgp-1, nono-1, nstp-3, nstp-5, nstp-6, nstp-7, nstp-8, ntr-1, ntr-2, ocrl-1, ogt-1, pak-1, pat-3,
pbs-6, pck-1, pck-2, pdcd-2, pdha-1, pdhb-1, pdhk-2, pdp-1, pgk-1, pgm-3, phka-1, piga-1, pmp-1, pmp-2, pmp-4, pnp-1, pola-1, pold-1, ppfr-4, pqbp-1.1, prps-1, prx-5, pyc-1, R07E5.7, R08E3.3,
R166.3, R74.7, rab-39, rba-1, rbm-5, rbr-2, ref-2, rep-1, rgef-1, rnf-113, rpi-2, rpl-10L, rskn-1, sax-7, scc-3, sea-1, sedl-1, slo-1, smg-4, snf-6, snn-1, sox-2, sox-4, sph-1, spk-1,
srf-3, srp-2, srp-6, srp-7, srp-8, stn-1, stn-2, sul-2, T04C9.1, T04F3.4, T14B4.3, T24B8.7, taf-1, tag-290, tbx-33, tbx-43, tbx-9, thoc-2, timp-1, trap-4, tsp-17, tsr-2, uba-1, ubc-1, unc-112,
unc-30, unc-54, vab-2, vab-23, vbh-1, vha-19, vha-20, W04G3.5, wah-1, wip-1, wnk-1, wshc-4, xdh-1, xnp-1, Y38H6C.16, Y54G2A.18, Y55F3BR.2, Y56A3A.2, Y66D12A.8, Y6B3B.9, Y92H12A.5, zipt-15, zipt-16, ZK686.3, ZK84.2,
ZK930.2, zmp-5, zmp-6, zyg-8
